Organism: Mus musculus
Source: RegNetwork

Targets (401):
1700008J07Rik, 1700052K11Rik, 1700113H08Rik, 3110056K07Rik, 5031425E22Rik, 9130024F11Rik, 9530027J09Rik, 9530082P21Rik, Acadvl, Actl11, Adamts15, Adamts3, Adarb1, Adcy1, Adcy10, Adgrl1, Adora2a, Agpat1, Agrn, Ahr, Ajm1, Akt1, Alkbh5, Ankrd27, Ap1s2,
Apba1, Aplp1, Arhgap23, Arhgdig, Arhgef1, Asphd1, Atf2, Atf3, Atn1, AU040320, Baz2a, Baz2b, BC024139, BC037034, BC068157, Bcar3, Brsk1, C78339, Cacnb1, Camk2n2, Camsap3, Carmil2, Cbfb, Cbln1, Ccdc149,
Ccdc71l, Ccdc9b, Ccne1, Cdc27, Cdc40, Cdh10, Cdh24, Cdk5, Chd3, Chpf, Cic, Clcn6, Clec11a, Clip3, Clock, Cnmd, Cntfr, Col27a1, Colec12, Copz2, Coro1c, Cpsf7, Ctbp2, Cul3, Cxcl3,
Cyb5d1, Dach1, Dbn1, Dbndd2, Ddit3, Ddn, Dek, Dleu2, Dll1, Dll3, Dmrta2, Dnajc22, Dscam, Dusp8, E530011L22Rik, Ebag9, Ehmt1, Eif4g1, Eif4g3, Elavl3, Ell2, Enah, Enpp2, Esrrg, Ethe1,
Evx1, Exd1, Fads3, Fam181a, Fbxo24, Fgf14, Flnc, Foxa1, Foxj2, Foxo1, Foxp3, G6b, Gart, Ggt7, Gjd2, Gmeb2, Gnb1, Gpr137, Grik5, Grin2a, Hhatl, Hipk4, Hnrnpab, Hnrnpdl, Hoxa4,
Hoxb4, Hoxb9, Hoxc5, Hpca, Hrc, Igf2os, Jade2, Kdm6a, Kdm6b, Kis2, Kmt2c, Krcc1, Krt14, Krt17, Lag3, Lenep, Lhfp, Lhx4, Lhx6, Lin28a, Lmo4, Lpp, Lrfn1, Lrfn5, Lrrc42,
Lrrc4b, Lypla2, Lzts3, Macir, Maco1, Madd, Man2a1, Map3k4, Mapt, Mbd3, Mbd5, Mbnl1, Mecp2, Mex3b, Mgat1, Mir106a, Mir10a, Mir124a-1, Mir124a-1hg, Mir125a, Mir129-2, Mir144, Mir152, Mir1893, Mir18b,
Mir19b-2, Mir20b, Mir219a-1, Mir22, Mir22hg, Mir3065, Mir3100, Mir3971, Mir451a, Mir466f-2, Mir5118, Mir615, Mir6405, Mir706, Mir882, Mir99b, Mirlet7e, mmu-let-7e-3p, mmu-let-7e-5p, mmu-miR-106a-3p, mmu-miR-106a-5p, mmu-miR-10a-3p, mmu-miR-10a-5p, mmu-miR-124-3p, mmu-miR-124-5p,
mmu-miR-1247-3p, mmu-miR-1247-5p, mmu-miR-125a-3p, mmu-miR-125a-5p, mmu-miR-129-2-3p, mmu-miR-129-5p, mmu-miR-144-3p, mmu-miR-144-5p, mmu-miR-152-3p, mmu-miR-152-5p, mmu-miR-18b-3p, mmu-miR-18b-5p, mmu-miR-19b-2-5p, mmu-miR-208a-3p, mmu-miR-208a-5p, mmu-miR-20b-3p, mmu-miR-20b-5p, mmu-miR-219-1-3p, mmu-miR-219-5p, mmu-miR-22-3p, mmu-miR-22-5p, mmu-miR-300-3p, mmu-miR-300-5p, mmu-miR-3065-3p, mmu-miR-3065-5p,
mmu-miR-3100-3p, mmu-miR-3100-5p, mmu-miR-344d-1-5p, mmu-miR-344d-3p, mmu-miR-376a-3p, mmu-miR-376a-5p, mmu-miR-376b-3p, mmu-miR-376b-5p, mmu-miR-376c-3p, mmu-miR-376c-5p, mmu-miR-381-3p, mmu-miR-381-5p, mmu-miR-487b-3p, mmu-miR-487b-5p, mmu-miR-615-3p, mmu-miR-615-5p, mmu-miR-6418-3p, mmu-miR-6418-5p, mmu-miR-654-3p, mmu-miR-654-5p, mmu-miR-692, mmu-miR-99b-3p, mmu-miR-99b-5p, Mpc2, Mpped2,
Msh5, Msl2, Muc1, Mybph, Nav2, Ncan, Ncor1, Ndrg2, Neurl4, Neurod2, Nf1, Nfe2l1, Nfrkb, Nfyc, Nipsnap2, Nkx2-2os, Nlgn2, Nog, Nol4l, Nop10, Nosip, Notch2, Nova2, Nras, Ntn3,
Nufip2, Nxph4, Orc4, Osbpl5, Pabpn1, Pagr1a, Paip1, Pakap, Pax2, Pcnx3, Pcsk7, Pdia2, Pex14, Phc1, Phldb3, Picalm, Pkdcc, Plcb1, Plcb3, Plxna4, Pold4, Pou3f2, Ppp1r21, Ppt2, Prkag1,
Prrt2, Pth1r, Ptprf, Ptprn2, Qser1, Rab11b, Rab3c, Rcn1, Reps2, Rfx1, Rgl3, Rgs19, Rgs9bp, Ring1, Rmi1, Rrbp1, Rreb1, Rtf1, Rtkn, S100pbp, Scn9a, Scube2, Sema3f, Septin2, Septin3,
Septin9, Serinc2, Serpinh1, Setbp1, Setd1b, Setd2, Sirpa, Six3os1, Skor1, Slc17a7, Slc2a1, Slc34a3, Slc39a2, Slc45a3, Slc6a8, Smad6, Snap91, Sntb2, Snx12, Spaca6, Spop, Spred3, St3gal2, Stard3, Stk35,
Strn3, Stt3b, Stx6, Swi5, Syt3, Syt9, Taf6, Tapbp, Tbc1d24, Tet3, Thbs3, Tmem240, Tmem59l, Tmem88, Tnrc18, Tnrc6a, Tox, Trerf1, Trip10, Trp53, Trpc5, Uba1, Ube2q1, Ube2r2, Ubtf,
Unc5b, Usf1, Usp19, Utp18, Vax1, Vezf1, Vkorc1l1, Wdr48, Wnk1, Wnt3, Wnt6, Wnt7b, Xpo7, Ydjc, Zbtb22, Zbtb9, Zc3h12b, Zc3h4, Zcchc24, Zfp513, Zfp532, Zfp536, Zfp592, Zfp607b, Zfp787,
Zswim9

Regulator: Patz1 (POZ (BTB) and AT hook containing zinc finger 1)
